# EED-19796622

Organism: Mus musculus
Source: Enrichr library ESCAPE
Set type: gene sets from embryonic stem cell studies: binding targets, perturbation responses, interactions and screen hits
Resource: http://www.maayanlab.net/ESCAPE/

Up-regulated or higher (127):
- 1700013G24Rik (RIKEN cDNA 1700013G24 gene)
- 1700101G07RIK
- 1810010H24Rik (RIKEN cDNA 1810010H24 gene)
- 2310065F04Rik (RIKEN cDNA 2310065F04 gene)
- 2810049E08Rik (RIKEN cDNA 2810049E08 gene)
- 3110004A20Rik (RIKEN cDNA 3110004A20 gene)
- 4731417B20Rik (RIKEN cDNA 4731417B20 gene)
- 4930428D20Rik (RIKEN cDNA 4930428D20 gene)
- 4930430J02Rik (RIKEN cDNA 4930430J02 gene)
- 4930449I04Rik (RIKEN cDNA 4930449I04 gene)
- 4930465M20Rik (RIKEN cDNA 4930465M20 gene)
- 4930506C21Rik (RIKEN cDNA 4930506C21 gene)
- 4930588G17Rik (RIKEN cDNA 4930588G17 gene)
- 4933405D12Rik (RIKEN cDNA 4933405D12 gene)
- A130078K24Rik (RIKEN cDNA A130078K24 gene)
- A230006K03Rik (RIKEN cDNA A230006K03 gene)
- A330087D11Rik (RIKEN cDNA A330087D11 gene)
- Adam34 (a disintegrin and metallopeptidase domain 34)
- Adipoq (adiponectin, C1Q and collagen domain containing)
- AF251705
- Aldh1a3 (aldehyde dehydrogenase family 1, subfamily A3)
- Alppl2 (alkaline phosphatase, placental-like 2)
- Amy1 (amylase 1, salivary)
- Aqp8 (aquaporin 8)
- Arap2 (ArfGAP with RhoGAP domain, ankyrin repeat and PH domain 2)
- Arhgap31 (Rho GTPase activating protein 31)
- AU015228 (expressed sequence AU015228)
- B230119M05Rik (RIKEN cDNA B230119M05 gene)
- B430209F14Rik (RIKEN cDNA B430209F14 gene)
- BC035947 (cDNA sequence BC035947)
- C630004L07Rik (RIKEN cDNA C630004L07 gene)
- Ccer1 (coiled-coil glutamate-rich protein 1)
- Cilp (cartilage intermediate layer protein, nucleotide pyrophosphohydrolase)
- Cldn34b4 (claudin 34B4)
- Clstn2 (calsyntenin 2)
- Cplx2 (complexin 2)
- Creb3l3 (cAMP responsive element binding protein 3-like 3)
- Cthrc1 (collagen triple helix repeat containing 1)
- Cts6 (cathepsin 6)
- Cubn (cubilin)
- D17Ertd165e (DNA segment, Chr 17, ERATO Doi 165, expressed)
- Daam2 (dishevelled associated activator of morphogenesis 2)
- Defb42 (defensin beta 42)
- Dlx1as (distal-less homeobox 1, antisense)
- Dlx5 (distal-less homeobox 5)
- Duox2 (dual oxidase 2)
- DUSP13
- E030047P09Rik (RIKEN cDNA E030047P09 gene)
- Evx1os (even skipped homeotic gene 1, opposite strand)
- Evx2 (even-skipped homeobox 2)
- Foxf2 (forkhead box F2)
- Galnt17 (polypeptide N-acetylgalactosaminyltransferase 17)
- Gcm2 (glial cells missing homolog 2)
- Gcnt3 (glucosaminyl (N-acetyl) transferase 3, mucin type)
- Gm10760 (predicted gene 10760)
- Gm12070 (predicted gene 12070)
- Gm13344 (predicted gene 13344)
- Gm4166 (predicted gene 4166)
- Gstt4 (glutathione S-transferase, theta 4)
- Guca2a (guanylate cyclase activator 2a (guanylin))
- Gzmg (granzyme G)
- H2bc18 (H2B clustered histone 18)
- Hbb-bh1 (hemoglobin Z, beta-like embryonic chain)
- Hpx (hemopexin)
- Hsh2d (hematopoietic SH2 domain containing)
- Hspb7 (heat shock protein family B (small) member 7)
- Ifnb1 (interferon beta 1, fibroblast)
- Igfbp5 (insulin-like growth factor binding protein 5)
- Igkv4-86 (immunoglobulin kappa variable 4-86)
- Ikzf2 (IKAROS family zinc finger 2)
- Irf4 (interferon regulatory factor 4)
- Kcnf1 (potassium voltage-gated channel, subfamily F, member 1)
- Kcns1 (K+ voltage-gated channel, subfamily S, 1)
- Lfng (LFNG O-fucosylpeptide 3-beta-N-acetylglucosaminyltransferase)
- LOC665276
- Lrrc20 (leucine rich repeat containing 20)
- Mageb11 (MAGE family member B11)
- Mrgpre (MAS-related GPR, member E)
- Mroh8 (maestro heat-like repeat family member 8)
- Mypn (myopalladin)
- Nherf4 (NHERF family PDZ scaffold protein 4)
- Nostrin (nitric oxide synthase trafficker)
- Npas2 (neuronal PAS domain protein 2)
- Nphs1os (nephrosis 1 homolog, nephrin, opposite strand)
- Ntng1 (netrin G1)
- Nudt2 (nudix hydrolase 2)
- Nxph1 (neurexophilin 1)
- Oas1c (2'-5' oligoadenylate synthetase 1C)
- Obox3 (oocyte specific homeobox 3)
- Olig3 (oligodendrocyte transcription factor 3)
- Or10aa1 (olfactory receptor family 10 subfamily AA member 1)
- Or10d4b (olfactory receptor family 10 subfamily D member 4B)
- Or1f19 (olfactory receptor family 1 subfamily F member 19)
- Or2t26 (olfactory receptor family 2 subfamily T member 26)
- Or3a10 (olfactory receptor family 3 subfamily A member 10)
- Or4c11b (olfactory receptor family 4 subfamily C member 11B)
- Or52a5 (olfactory receptor family 52 subfamily A member 5)
- Or52n3 (olfactory receptor family 52 subfamily N member 3)
- Or5an1c (olfactory receptor family 5 subfamily AN member 1C)
- Or7a41 (olfactory receptor family 7 subfamily A member 41)
- Or7e166 (olfactory receptor family 7 subfamily E member 166)
- Or7e178 (olfactory receptor family 7 subfamily E member 178)
- Pbld1 (phenazine biosynthesis-like protein domain containing 1)
- Peli3 (pellino 3)
- Phactr3 (phosphatase and actin regulator 3)
- Prl8a2 (prolactin family 8, subfamily a, member 2)
- Prokr1 (prokineticin receptor 1)
- Pth1r (parathyroid hormone 1 receptor)
- Rab44 (RAB44, member RAS oncogene family)
- Rasd1 (RAS, dexamethasone-induced 1)
- Rnase2b (ribonuclease, RNase A family, 2B (liver, eosinophil-derived neurotoxin))
- Rnasel (ribonuclease L (2', 5'-oligoisoadenylate synthetase-dependent))
- Rpe65 (retinal pigment epithelium 65)
- Rwdd1 (RWD domain containing 1)
- Serpina1c (serine (or cysteine) peptidase inhibitor, clade A, member 1C)
- Slc25a53 (solute carrier family 25, member 53)
- Slc34a2 (solute carrier family 34 (sodium phosphate), member 2)
- Slc6a5 (solute carrier family 6 (neurotransmitter transporter, glycine), member 5)
- St6galnac5 (ST6 (alpha-N-acetyl-neuraminyl-2,3-beta-galactosyl-1,3)-N-acetylgalactosaminide alpha-2,6-sialyltransferase 5)
- Tbc1d21 (TBC1 domain family, member 21)
- Tex55 (testis expressed 55)
- Tfec (transcription factor EC)
- Tmem132d (transmembrane protein 132D)
- Tmem139 (transmembrane protein 139)
- Toporsl (topoisomerase I binding, arginine/serine-rich like)
- Trim29 (tripartite motif-containing 29)
- Vmn2r89 (vomeronasal 2, receptor 89)

Down-regulated or lower (175):
Syndig1 Or1n1b Sema5a Rln3 Arhgap6 Specc1 4930546K05Rik Garin5b Or2ag17 Ppp3r2 Rad51ap2 GM1867 Wfdc9 Arhgap33os Dach1 Snord116 Flt4 Cd83 AW011738 Kcnrg 4930539N22Rik Cd209f Vwa3b Or1n2 2310003L06Rik
Ephx3 Cxcl11 C8a Gja3 Mfap2 H2-T22 Ppp1r36 Ugt2b38 Cdc14a Kcnh1 GM1338 Or4c10b HPVC-PS Lce1g Redrum Ggt7 AW822252 Rgs7bp Or7g18 Hnmt Hoxd1 Or51aa5 Lypd1 Cbln2 Lhx3
AI747448 Slc30a10 Rft1 Prkcg Thbd Gm5142 Foxd4 Tfpi2 Fam110c Gm7932 Higd1b Slc15a2 Tmem217 Tktl2 Nol10 Prl4a1 Krt27 Mfrp Fxyd1 Sytl4 Irf7 Klra20 Mapk10 Dennd3 Kcnq1ot1
Bcl2a1c Sel1l3 Reg1 Zfp518a Efcab11 Rassf8 Cnksr2 Defa5 2210406O10Rik Cux2 Arhgef38 Sema3a 2310015A10Rik Sh2d4a 1700046C09Rik LOC545964 1700072H12Rik C81452 Vmn1r74 Dbhos 1700003I16Rik Or2ag2b Taar2 Tex12 E130201H02Rik
Habp2 Ccdc28a Cnih3 3830403N18Rik Gpr17 Sgms2 AB041806 Chct1 Wfikkn1 Apba1 Dsc2 Lce3c BC018465 DBPHT1 Tmem213 4732465J04Rik Rhox4c Cyp26b1 EST974366 Gabrr3 Zmat1 Cdhr5 C2cd4c Pantr1 Ubtfl1
Fbxo43 E130120C16Rik Gm5126 Gm5258 Zic4 Pde5a Chp2 Sfrp5 Evx1 Cntnap3 4930502E09Rik Eif4e1b Gm1322 Nalf1 1700008H02Rik 1700057H21Rik Pabpc6 Adgrg4 Lingo4 Colgalt2 Itgam Kcng1 Frrs1l Ppp1r26 Dlx6
Adgrg2 Glrb 4732416N19Rik A330049N07Rik Vtcn1 Lsamp Slc35f4 Klk13 BC061237 Mgat4c Papss2 Gm10109 1700095B10Rik Gabra1 Igh-V3660 1700003E24Rik Scube1 Oas1h Sparcl1 Naip2 Gngt1 Htr3a Omt2b Inha Ms4a4b

Study: PMID:19796622
